Organism: Homo sapiens
Source: Harmonizome dataset HMDB Metabolites of Enzymes
Set type: metabolite
Association: protein-metabolite associations by manual literature curation
Measurement: association by literature curation

Genes (34):
PNLIPRP1 PNPLA3 CEL PNLIPRP2 CPT2 CD36 MOGAT2 MTTP PNPLA4 CES1 LIPF APOB LPL APOE P4HB APOA1 DGAT2 APOC3 LIPE CPT1A DGAT1 MOGAT1 MGLL LIPG SLC27A1
APOA4 CPT1B LIPC LIPA PLB1 MOGAT3 APOA5 PNLIP CETP

Gene set: TG(18:4(6Z,9Z,12Z,15Z)/16:1(9Z)/20:4(8Z,11Z,14Z,17Z))
Link: http://www.hmdb.ca/metabolites/HMDB55406
